GO term: spinal cord oligodendrocyte cell fate specification
Species: Rattus norvegicus
Database: Gene Ontology annotations
Description: The process in which a cell becomes capable of differentiating autonomously into an oligodendrocyte in an environment that is neutral with respect to the developmental pathway.
Identifier: GO:0021530
Parent terms: is a oligodendrocyte cell fate specification; part of spinal cord oligodendrocyte cell differentiation
Aspect: biological process
Evidence codes: ISO sequence orthology

Genes annotated directly (3):
- Ascl1 (achaete-scute family bHLH transcription factor 1): acts upstream of or within, ISO
- Nkx2-2 (NK2 homeobox 2): acts upstream of or within, ISO
- Olig2 (oligodendrocyte transcription factor 2): acts upstream of or within, ISO
